Organism: Mus musculus
Source: miEAA, GO Annotations indirect mature

microRNAs (2):
- mmu-miR-190a-5p
- mmu-miR-541-5p

microRNA set: calcium activated phosphatidylserine scrambling (GO:0061589)
